Organism: Candida dubliniensis CD36
Source: Gene Ontology annotations
Aspect: molecular function
Evidence codes: IEA electronic annotation

Genes annotated directly (1):
- ADE5,7 (bifunctional aminoimidazole ribotide synthase/glycinamide ribotide synthase): enables, IEA

GO term: phosphoribosylamine-glycine ligase activity
Catalysis of the reaction: 5-phospho-D-ribosylamine + ATP + glycine = N(1)-(5-phospho-D-ribosyl)glycinamide + ADP + 2 H+ + phosphate.
Identifier: GO:0004637
Parent terms: is a ligase activity, forming carbon-nitrogen bonds
